Disease: hypotrichosis 7
Species: Mus musculus
Database: Alliance of Genome Resources disease annotations
Description: A hypotrichosis that has material basis in a autosomal recessive mutation of the LIPH gene on chromosome 3q27.2.
Identifier: DOID:0110704
Synonyms: alopecia universalis congenita, Mari type; Hypotrichosis, Localized, Autosomal Recessive, 2; HYPT7; LAH2; LIPH-RELATED CONDITION; total hypotrichosis, Mari type
Parent terms: is a autosomal recessive disease; is a hypotrichosis; is a alopecia
Evidence codes: IEA electronic annotation

Associated genes (1):
- Liph (lipase H): implicated via orthology, IEA based on LIPH (Hsa)
